# PMC8558440-Table 3.XLSX-poly A RNA up-Unnamed 3

Organism: Homo sapiens
Source: Enrichr library Rummagene signatures
Set type: gene sets mined from supplementary tables of open-access papers
Resource: https://rummagene.com/

Labelled up (88):
ADAMTS4 AIM2 AKR1B1 ALKBH5 ANKRD33B ARFGEF3 BAHCC1 BHLHE41 C1D CCDC71L CD79A CHST1 CORO2B CSF3 CTSC DDR2 DLGAP3 FAM167B FBXL5 FHOD3 GCH1 GLB1L2 GRB7 HES7 HKDC1
HPCAL4 HTR6 IFIT1 IFIT1B IFIT3 IGFBP2 KCNK3 KCNMA1 KRT15 KRT18 KRT19 KRT8 LIPA MAP7 MARCHF9 MNDA MREG MYBPH MYH15 NDRG4 NEO1 NR5A2 NRG2 NTS OASL
OSMR P2RY6 PDE4A PDLIM1 PIK3R1 PLAUR PLEKHG2 PODXL PPP1R13L PRKACB PRSS35 PTPRG PTPRK PYHIN1 RAB7B RGS5 RTN2 SCN5A SEMA4B SH3RF1 SLC25A28 SOCS1 SP8 STC1 SVBP
TBC1D9 TENM3 TMEM158 TNFSF10 TPBG TSPAN1 TSPAN13 TXNIP WDR38 WLS ZNF418 ZNF488 ZNF880

Study: PMC8558440
